Gene list: NCIH23-lung
Species: Homo sapiens
Database: Enrichr library Achilles fitness
Set type: genes whose shRNA knockdown changes the fitness of a cancer cell line more than in other lines
Resource: http://www.broadinstitute.org/achilles

Fitness increased (57):
- AADAC (arylacetamide deacetylase)
- ACTL6A (actin like 6A)
- ADARB2 (adenosine deaminase RNA specific B2 (inactive))
- ADK (adenosine kinase)
- AFF1 (ALF transcription elongation factor 1)
- ARHGAP26 (Rho GTPase activating protein 26)
- ATCAY (ATCAY kinesin light chain interacting caytaxin)
- AXIN2 (axin 2)
- BBOX1 (gamma-butyrobetaine hydroxylase 1)
- CDH5 (cadherin 5)
- CEACAM1 (CEA cell adhesion molecule 1)
- CLSTN2 (calsyntenin 2)
- CST11 (cystatin 11)
- DEGS2 (delta 4-desaturase, sphingolipid 2)
- DHH (desert hedgehog signaling molecule)
- EML2 (EMAP like 2)
- ERCC6 (ERCC excision repair 6, chromatin remodeling factor)
- FAM120A (family with sequence similarity 120 member A)
- GBA2 (glucosylceramidase beta 2)
- GCLM (glutamate-cysteine ligase modifier subunit)
- GNA14 (G protein subunit alpha 14)
- GPR143 (G protein-coupled receptor 143)
- KRT7 (keratin 7)
- KRT75 (keratin 75)
- KRT8 (keratin 8)
- LIPE (lipase E, hormone sensitive type)
- MAD1L1 (mitotic arrest deficient 1 like 1)
- MAPK1 (mitogen-activated protein kinase 1)
- MATR3 (matrin 3)
- MECP2 (methyl-CpG binding protein 2)
- MS4A7 (membrane spanning 4-domains A7)
- MTHFD2 (methylenetetrahydrofolate dehydrogenase (NADP+ dependent) 2, methenyltetrahydrofolate cyclohydrolase)
- MTMR14 (myotubularin related protein 14)
- MXD4 (MAX dimerization protein 4)
- OR2H1 (olfactory receptor family 2 subfamily H member 1)
- OR2L13 (olfactory receptor family 2 subfamily L member 13)
- OR51V1 (olfactory receptor family 51 subfamily V member 1)
- PCDHGB3 (protocadherin gamma subfamily B, 3)
- PCYOX1 (prenylcysteine oxidase 1)
- PLCD3 (phospholipase C delta 3)
- PLXNB1 (plexin B1)
- POLG2 (DNA polymerase gamma 2, accessory subunit)
- PSKH2 (protein serine kinase H2)
- RAB5B (RAB5B, member RAS oncogene family)
- RBP2 (retinol binding protein 2)
- RIPK1 (receptor interacting serine/threonine kinase 1)
- RNF217 (ring finger protein 217)
- SCN1B (sodium voltage-gated channel beta subunit 1)
- SEMA5A (semaphorin 5A)
- SLC5A9 (solute carrier family 5 member 9)
- SPR (sepiapterin reductase)
- SUZ12 (SUZ12 polycomb repressive complex 2 subunit)
- TOX2 (TOX high mobility group box family member 2)
- UVRAG (UV radiation resistance associated)
- VPS26A (VPS26 retromer complex component A)
- YWHAZ (tyrosine 3-monooxygenase/tryptophan 5-monooxygenase activation protein zeta)
- ZNF124 (zinc finger protein 124)

Fitness decreased (121):
- ABCB7 (ATP binding cassette subfamily B member 7)
- ADGRG6 (adhesion G protein-coupled receptor G6)
- AP2M1 (adaptor related protein complex 2 subunit mu 1)
- ARG1 (arginase 1)
- ARID4A (AT-rich interaction domain 4A)
- ARIH1 (ariadne RBR E3 ubiquitin protein ligase 1)
- ATP5F1A (ATP synthase F1 subunit alpha)
- ATP5MF-PTCD1 (ATP5MF-PTCD1 readthrough)
- ATP5PD (ATP synthase peripheral stalk subunit d)
- ATP5PO (ATP synthase peripheral stalk subunit OSCP)
- ATP6V1G2-DDX39B (ATP6V1G2-DDX39B readthrough (NMD candidate))
- B3GNT2 (UDP-GlcNAc:betaGal beta-1,3-N-acetylglucosaminyltransferase 2)
- BCLAF1 (BCL2 associated transcription factor 1)
- BRCA1 (BRCA1 DNA repair associated)
- CABP1 (calcium binding protein 1)
- CACNA2D4 (calcium voltage-gated channel auxiliary subunit alpha2delta 4)
- CAD (carbamoyl-phosphate synthetase 2, aspartate transcarbamylase, and dihydroorotase)
- CASP8AP2 (caspase 8 associated protein 2)
- CCNK (cyclin K)
- CDC40 (cell division cycle 40)
- CHERP (calcium homeostasis endoplasmic reticulum protein)
- CIAO1 (cytosolic iron-sulfur assembly component 1)
- CSE1L (chromosome segregation 1 like)
- CUL5 (cullin 5)
- CXCR6 (C-X-C motif chemokine receptor 6)
- DDX18 (DEAD-box helicase 18)
- DDX39B (DExD-box helicase 39B)
- DDX6 (DEAD-box helicase 6)
- DHX30 (DExH-box helicase 30)
- DHX38 (DEAH-box helicase 38)
- DNAJA3 (DnaJ heat shock protein family (Hsp40) member A3)
- EIF2B2 (eukaryotic translation initiation factor 2B subunit beta)
- EIF2B5 (eukaryotic translation initiation factor 2B subunit epsilon)
- EIF2S2 (eukaryotic translation initiation factor 2 subunit beta)
- EIF4G1 (eukaryotic translation initiation factor 4 gamma 1)
- ERCC2 (ERCC excision repair 2, TFIIH core complex helicase subunit)
- FAU (FAU ubiquitin like and ribosomal protein S30 fusion)
- FBXL19 (F-box and leucine rich repeat protein 19)
- FCGR2A (Fc gamma receptor IIa)
- FCGR2C (Fc gamma receptor IIc (gene/pseudogene))
- FOXK2 (forkhead box K2)
- GLRX2 (glutaredoxin 2)
- HCCS (holocytochrome c synthase)
- HNRNPK (heterogeneous nuclear ribonucleoprotein K)
- HNRNPL (heterogeneous nuclear ribonucleoprotein L)
- HNRNPU (heterogeneous nuclear ribonucleoprotein U)
- HSPD1 (heat shock protein family D (Hsp60) member 1)
- INTS4P1 (integrator complex subunit 4 pseudogene 1)
- ISCU (iron-sulfur cluster assembly enzyme)
- LEO1 (LEO1 component of Paf1/RNA polymerase II complex)
- LOC731605
- LONP1 (lon peptidase 1, mitochondrial)
- LZIC (leucine zipper and CTNNBIP1 domain containing)
- MCM2 (minichromosome maintenance complex component 2)
- MED14 (mediator complex subunit 14)
- MITF (melanocyte inducing transcription factor)
- MRPL38 (mitochondrial ribosomal protein L38)
- NAA15 (N-alpha-acetyltransferase 15, NatA auxiliary subunit)
- NAT10 (N-acetyltransferase 10)
- NCBP2 (nuclear cap binding protein subunit 2)
- NDUFS1 (NADH:ubiquinone oxidoreductase core subunit S1)
- NOXA1 (NADPH oxidase activator 1)
- NPEPPS (aminopeptidase puromycin sensitive)
- NUP205 (nucleoporin 205)
- NUP214 (nucleoporin 214)
- NUP54 (nucleoporin 54)
- NUTF2 (nuclear transport factor 2)
- NXF1 (nuclear RNA export factor 1)
- OGDH (oxoglutarate dehydrogenase)
- PCBP1 (poly(rC) binding protein 1)
- PCDHA11 (protocadherin alpha 11)
- PKM (pyruvate kinase M1/2)
- PNPT1 (polyribonucleotide nucleotidyltransferase 1)
- POLR2H (RNA polymerase II, I and III subunit H)
- POM121C (POM121 transmembrane nucleoporin C)
- PPID (peptidylprolyl isomerase D)
- PRDX1 (peroxiredoxin 1)
- PRPF31 (pre-mRNA processing factor 31)
- PSMB1 (proteasome 20S subunit beta 1)
- PSMC1 (proteasome 26S subunit, ATPase 1)
- PSMD2 (proteasome 26S subunit ubiquitin receptor, non-ATPase 2)
- PTP4A2 (protein tyrosine phosphatase 4A2)
- PTPA (protein phosphatase 2 phosphatase activator)
- PTPRF (protein tyrosine phosphatase receptor type F)
- RAN (RAN, member RAS oncogene family)
- RANBP2 (RAN binding protein 2)
- RAPH1 (Ras association (RalGDS/AF-6) and pleckstrin homology domains 1)
- RBBP4 (RB binding protein 4, chromatin remodeling factor)
- RFC4 (replication factor C subunit 4)
- RNF40 (ring finger protein 40)
- RPS6 (ribosomal protein S6)
- RRM1 (ribonucleotide reductase catalytic subunit M1)
- RRM2 (ribonucleotide reductase regulatory subunit M2)
- RUVBL1 (RuvB like AAA ATPase 1)
- SATL1 (spermidine/spermine N1-acetyl transferase like 1)
- SCAP (SREBF chaperone)
- SLC10A4 (solute carrier family 10 member 4)
- SLC5A3 (solute carrier family 5 member 3)
- SMC1A (structural maintenance of chromosomes 1A)
- SNRPB (small nuclear ribonucleoprotein polypeptides B and B1)
- SNRPD1 (small nuclear ribonucleoprotein D1 polypeptide)
- SOD1 (superoxide dismutase 1)
- SON (SON DNA and RNA binding protein)
- SP3 (Sp3 transcription factor)
- SRBD1 (S1 RNA binding domain 1)
- SSRP1 (structure specific recognition protein 1)
- SSTR1 (somatostatin receptor 1)
- TAF10 (TATA-box binding protein associated factor 10)
- TOMM40 (translocase of outer mitochondrial membrane 40)
- TONSL (tonsoku like, DNA repair protein)
- TOP2A (DNA topoisomerase II alpha)
- TRA2A (transformer 2 alpha homolog)
- TRIM49 (tripartite motif containing 49)
- UBA1 (ubiquitin like modifier activating enzyme 1)
- UBE2D3 (ubiquitin conjugating enzyme E2 D3)
- UBE2I (ubiquitin conjugating enzyme E2 I)
- UTP4 (UTP4 small subunit processome component)
- WFDC5 (WAP four-disulfide core domain 5)
- ZNF236 (zinc finger protein 236)
- ZNF568 (zinc finger protein 568)
- ZNF619 (zinc finger protein 619)
